Organism: Homo sapiens
Source: Harmonizome dataset Allen Brain Atlas Adult Human Brain Tissue Gene Expression Profiles
Set type: tissue
Association: gene-tissue associations by differential expression of gene across tissues
Measurement: gene expression by microarray

High expression (135):
TIMM29, C3orf52, EXD1, LRCOL1, ADM5, DUSP5P1, ZNF215, ZNF436, NACC1, CCDC178, C1QL4, BLOC1S3, GYPE, RMI2, TSPYL3, ADAMTS7, MIEF2, CFAP157, METAP1, XRCC6P5, PID1, KCNK4, ZNF239, LRP1B, GRIK3,
AP3M2, M1AP, SLC22A10, LYPD8, P2RX5, MYO16, COA7, TMEM242, GYPB, TWIST1, NPM3, SCN10A, NHLRC1, LOC100131826, ASCL2, SAPCD2, NCAM2, JAZF1, TCAP, UPP2, UTS2B, IQCF3, OXCT1, LANCL2, TNFRSF11A,
LSP1, COG1, C1QTNF9B, PGAP3, GAS2L3, ARHGAP33, WIPI2, GOLGA6L1, OTUB2, IL36B, LOC100129291, TMEM233, ZNF648, STIM1, SYN2, PGA3, CAPSL, UBQLNL, NPPA, ISLR2, GGCX, CFHR4, TLN2, FOXD4L3, STAP2,
C1R, FAM171A2, FERRY3, TMEM244, RGR, YPEL5, GJB5, ACTN3, GMFB, PKD2L1, TWIST2, TMEM132A, FAM110C, TTC9B, U2AF2, MYRIP, HS2ST1, SLC35E1, SFRP2, MET, NICN1, AUNIP, RAB27B, LINGO2, RCOR2,
FOXRED2, CENPW, POLR3A, SNAI3-AS1, BORCS8-MEF2B, MACIR, PNMA8A, ZNRF1, NOS1AP, HDGFL1, RASL10A, CLSPN, NAF1, GRIN3A, WNT7B, NMT1, PYDC2, CCL28, AP1S1, PCDH1, ARL9, LINC02880, SPATC1L, SPMIP2, CPNE6,
C16orf95, IP6K1, CDC42BPB, VPS26B, NPTXR, SCN3B, TSPAN14, TPPP, EPB41L4B, TRIM6

Low expression (338):
BCL6B ITGB3BP KRTAP5-4 KDM6B PDPN PAPPA HIBADH ZP1 LINC00847 HNRNPF C11orf52 RAB27A TRIP10 PARD6G TMEM220 TTTY13 CLIP4 SOAT1 LPXN SPATA9 RCC2 ITPR3 COXFA4L2 HAUS4 ZIC1
DND1P1 SERPINE1 RNF185 PATL2 COLEC12 ADPRH GALNT8 PTPN12 ARL13B CLEC2B ALX1 HYAL2 SCAMP2 DEFB121 HMCN1 NSUN7 SNAP23 CLEC7A AK2 LARP7 MOB3C RPS6KA1 PLA2G4F CEP120 LOC100128288
ZBTB1 TEAD4 CMYA5 DPF2 GADD45B NUP160 HIC1 SKA3 DCDC2B RCL1 SLC66A1 ZNF630 HLTF HLA-DQA1 PLAT GBP1 DNTTIP2 MAK16 ERICH4 TM4SF1 CLIC1 UPB1 ITGB3 TMEM150A ZCCHC9
BORA CASS4 GALNT3 F10 ABCA7 TDRD3 NBR1 RNF113A ZBTB11-AS1 AMDHD1 BLOC1S5 GPX7 IRF2BP2 TMCO1 FSAF1 SMAGP LATS2 METTL17 DHX15 LYSET TNRC6A ELF1 IFIT5 RBM3 SON
DIABLO ZNF165 OMD MKLN1 ECM2 SIK1 CREB3L4 HNRNPA1L2 CYB5R4 RPA1 SYF2 INHBA SWT1 DENND2D ZNF2 ALDH18A1 CNTROB PRCP TCN2 TMEM267 CFB DENND1B MS4A6A SNORD14E RIPK4
SLC6A9 LRRC37A6P CPB1 SNRNP40 FHL5 CDKN2A NIBAN3 SINHCAF FAM221A TRMT11 SPINT3 LOC100130938 ASCC2 HLA-DPA1 IL20RA RBM28 COTL1 ATRAID CYP24A1 NAA16 TEKT3 MEX3D CCL15 CWF19L2 RERGL
PCMTD1 HSPA6 PNN GDF6 KCNK17 WDR75 SERPINB9 C5orf15 ANKEF1 TNFRSF19 CD48 NUP205 SLC25A15 ZSCAN21 FAM114A2 ST7-AS1 PKN2 CCL5 NFKBIA SUZ12 DTD2 FOS SCML1 UBXN2A KLHL6
VPS54 PPTC7 SIKE1 HAS3 GDPD3 CLEC17A PTPMT1 CYSLTR2 PBOV1 PCBP2 RIC8B MSR1 CATSPERE APIP HLA-DRA GTF2A2 CHIA SLC43A3 HYAL1 ONECUT3 TMEM209 MTHFD2 LOC100288798 FBXO8 CRIPTO3
LINC00574 MORC1 LRR1 ABHD12 LAPTM4A VMP1 ABCD4 THEM4 NAT1 MGST2 PROCR TPRKB OR1D2 SOCS6 ARID2 SLC16A5 TMEM69 DEXI ADORA2A RBM4B PTGDR OLFML1 C1QTNF1 ST8SIA6 LCA5
TASOR2 ZNF592 SNRNP35 SMARCD2 TMEM31 ITGBL1 MS4A4A ZBTB34 ZBTB7B MIMS2 PLCD4 SLC2A1 FANCM DCAF17 RBM7 DCAF12 ONECUT2 ZNF251 TAP1 GZMA CCDC61 RND2 GORASP1 GLIDR CNTLN
MLH3 BUD23 ARK2N OR5K3 MAGEC3 VWA8 ZBTB14 RBKS PLEKHG4 CLEC1A RBPMS STC2 PKLR GINS3 CLDN16 SAPCD1 BIRC7 MARVELD1 TTLL5 ZSCAN30 TMBIM4 MEIS3P1 BLZF1 KRT8P41 GBE1
UBAP1 ZSCAN25 PPP1R3B TET1 SPAG8 PIK3R6 NEXN ZNF22 ECI1 MTHFSD XBP1 WDFY3-AS2 CDK2AP1 EPPK1 DEFA3 PHF1 B4GALT1 PSMC5 HLA-DRB1 RABGGTB NRM SPCS2 MTIF3 TMA7 FKBP2
ALDH1A3 CD163 LAMA2 GBA3 SLC6A5 HERC2P2 SELENOK ZDHHC2 TRIM55 PPIL3 CRIPTO GPN3 RWDD4 HAT1 CFAP184 OSBPL2 MPHOSPH10 LPAR3 SERPINA1 RNASE13 SPG21 GALNT12 CCDC9B FAIM CD69
GPBP1L1 ITGB5 GUCA2B FIRRM SNCAIP LTBR PNPLA2 SMCO4 SRGN DUSP1 CCDC15 GAPDHS TMEM88

Gene set: fusiform gyrus, right, bank of the its
